ubiquinone biosynthetic process
Pseudomonas aeruginosa PAO1, Gene Ontology annotations

The chemical reactions and pathways resulting in the formation of ubiquinone, a lipid-soluble electron-transporting coenzyme.

Identifier: GO:0006744
Synonyms: coenzyme Q biosynthesis; coenzyme Q biosynthetic process; ubiquinone anabolism; ubiquinone biosynthesis; ubiquinone formation; ubiquinone synthesis
Parent terms: is a ubiquinone metabolic process; is a quinone biosynthetic process
Aspect: biological process
Evidence codes: IBA biological aspect of ancestor; IEA electronic annotation; IGI genetic interaction

Genes annotated directly (6):
- ubiE (ubiquinone/menaquinone biosynthesis methyltransferase): involved in, IBA; IEA
- PA4178 (hypothetical protein): involved in, IBA
- ubiA (4-hydroxybenzoate octaprenyltransferase): involved in, IBA; IEA
- PA0333 (hypothetical protein): involved in, IBA
- PA0254 (hypothetical protein): involved in, IBA
- PA0655 (2-nonaprenyl-3-methyl-6-methoxy-1,4-benzoquinol hydroxylase): involved in, IGI with UniProtKB:P75728 PMID:11435415; IEA; IBA

Genes annotated directly: involved in, IEA; IBA (7):
- PA3912 (hypothetical protein)
- PA3913 (protease)
- PA5064 (hypothetical protein)
- PA5221 (2-octaprenyl-3-methyl-6-methoxy-1,4-benzoquinol hydroxylase)
- PA5237 (3-octaprenyl-4-hydroxybenzoate carboxy-lyase)
- PA5357 (hypothetical protein)
- ubiH (2-octaprenyl-6-methoxyphenyl hydroxylase)

Genes annotated directly: involved in, IEA (4):
PA3911, PA5289, ubiB, ubiG
